Organism: Homo sapiens
Source: Harmonizome dataset GAD Gene-Disease Associations
Set type: disease
Association: gene-disease associations curated from genetic association studies
Measurement: genetic association by data aggregation from genome-wide association and other genetic association studies

Genes (9):
DAZ1, DAZL, MLH3, MSH5, MTHFR, NOS3, PRDM9, USP9Y, XRCC1

Gene list: azoospermia; infertility, male
disease cluster belonging to disease group reproduction (Genetic Association Database)
